Organism: Homo sapiens
Source: ChEA3 tissue library, muscle
Content: genes co-expressed with the factor in samples of this tissue

Co-expressed genes (300):
TSGA13, POLR1HASP, SCIMP, TPTEP1, CC2D2B, SETMAR, LILRA2, FER1L5, RP11-515E23.1, RHEX, CCDC180, ALG14, ACSM3, ZNF383, RP11-381O7.3, RP11-15B24.5, SLC44A3-AS1, ZNF891, RP11-504P24.3, BP-2189O9.2, ZNF765, CYP4F11, RP11-226E21.4, DUSP19, AC093642.5,
ANKRD20A5P, CHRM5, SIGLEC10, AC005176.2, WDR89, SIGLEC11, BX004987.1, ZNF19, ZNF529, CD96, P2RX7, SRARP, ZNF766, ATP6AP1L, HLA-L, ASRGL1, SLC24A4, ANKRD20A17P, LINC00680, TCAM1P, TPTE2P2, TRPV6, ZNF605, RP3-454G6.2, KIF27,
SLC38A6, MALRD1, DGCR5, SUZ12P1, AC002429.5, RP11-755J8.1, RP11-726G1.1, SMIM31, CECR7, CR848007.2, DLEU1, CFAP92, ANKRD18DP, OAZ3, CFAP47, RP11-1023L17.1, CCDC200, LASP1NB, EFCAB11, C2orf92, TPTE2P5, SNX18P3, RP11-507M3.1, MUCL3, RP11-353N4.5,
PAH, FRG1HP, LILRB4, INSL6, SLC35F4, BCLAF3, RP3-449O17.1, ZNF785, CCDC90B, IQANK1, CEP164P1, TRIM73, CPHL1P, TPTE, ZNF717, DNAAF4, NKAPP1, TUNAR, FBXO24, FRRS1L, RP11-252A24.2, FAM153CP, LIMD1, FAM91A3P, LRRC36,
RP11-17M15.2, SERTAD4BP, CAPS2, DNM1P51, ZNF546, CNDP1, ZNF506, RPL23AP87, CFAP70, ZNF773, ZNF791, IQCH, DNAL1, SSTR2, RASGEF1B, ST8SIA1, ANKRD20A9P, ANKRD20A1, GAN, METTL15, SYNE4, FAM47E, ZNF525, ZNF585A, CATIP,
CROCCP3, BP-21264C1.1, RP11-680E19.1, IL2RA, CA5B, ZNF566, PTPRVP, CTD-2026D20.3, RP11-465B22.3, SUGT1, SLC26A8, C12orf60, CCDC148, LCT, UGT1A6, PRDM7, RSU1P2, ANKFN1, SCG3, ZNF154, SUGT1P3, GTF2IP12, ZNF793, ZC3H10, EML6,
CHST12, LAT, TCTN2, GXYLT1P4, MKRN3, PPP1R2B, GOLGA8R, RP11-815J4.6, UBE2Q2P1, CATSPERB, ZC3H12D, ZFP14, DNAAF1, F2RL3, TPTE2, MACC1, RRN3P1, ZNF225, RP11-111M22.2, ZNF347, AC068279.3, SSUH2, WHAMMP3, TSPAN10, CHFR,
HSD17B2, HEATR4, BMS1P1, ANXA13, IKZF3, MGAM2, ALPK1, OR2A9P, ZNF611, CCDC175, RP11-124L9.2, MTO1, FAM231D, CLVS2, AC156455.2, UBE2Q2P2, ZNF280D, LRP2BP, CATSPERG, ZNF493, CDKL5, RP11-10O17.1, CFAP91, CTXND1, ZNF788P,
RP11-308D16.2, YIPF4, HMGN2P46, DNAJB13, GPR65, DISP2, PIGL, AC005281.1, CTD-2206N4.4, RP11-9J18.1, LRRC37BP1, NSUN6, ZNF969P, SLC28A2, METTL6, USP49, TAOK1, KCNJ13, ABRAXAS1, ZSCAN5A, TPH2, ZNF44, LRRD1, ZNF527, SLC27A5,
AKR1B15, CSPG4P12, SLC35E3, CCDC162P, CTD-2311M21.2, ZNF26, LGALS14, TAT, ANKUB1, ZNF549, ADAM32, PKD1L3, RP11-169L17.3, RP11-646I6.3, RP11-368J21.3, FBXO25, IQUB, EPB41L4A, CCDC32, HLA-DQB2, CATSPER2, NPAP1, AP4S1, TPK1, MPLKIP,
AK9, CCDC30, ERVW-1, SFTPB, KCNJ10, DFFB, XX-CR54.1, LILRA5, TEX9, ZNF665, C12orf76, EFHC1, IFT38, PDP2, ZNF780A, ZNF429, GFI1B, RPAP2, LRCH3, ADAM20P1, APOL4, IYD, UBE2L5, RP11-455G16.1, FAM227A,
RP11-834C11.7, LRRC7, STXBP4, RP11-307A17.2, IGFL4, FAM221A, LRRC37A3, STPG4, RP11-203I2.2, GOLGA2P5, GLB1L3, LRRC37B, EIF4E, AC083899.1, ZNF571, RASEF, ZNF37A, CCDC171, SRGAP3, KIAA2012, ZNF519, MACROD2, NOPCHAP1, UTS2B, ZNF487

Transcription factor: ZNF345 (zinc finger protein 345)
